Organism: Homo sapiens
Source: Harmonizome
Gene-disease associations sourced from curated repositories, GWAS catalogues, animal models and the scientific literature

## Focal Dysplasia
Genes: AKT3, FGFR3, PTEN

## Bone Epithelioid Hemangioma
Genes: FOS

## Laryngeal Verrucous Carcinoma
Genes: NUTM1

## Corneal Melt
Genes: IL1RN, MMP3, MMP9, TNF

## Hemangiopericytoma Of Meninges
Genes: NAB2, STAT6

## Segmental Ileitis
Genes: TNF

## Corneal Deposit
Genes: POSTN, TGFB1, TGFBI

## Locally Advanced Pancreatic Adenocarcinoma
Genes: ALB, EGFR, WEE1

## Rhabdomyosarcoma, Somatic
Genes: SLC67A1

## Atheroeruptive Xanthoma
Genes: APOA5

## Uncomplicated Hypertension
Genes: ADRB1

## Hyperreninemic Hypoaldosteronism
Genes: CYP11B2

## Deficiency Of Triacylglycerol Lipase
Genes: APOC2, APOC3, LPL

## Lymphohistiocytoid Mesothelioma
Genes: BAP1, CDKN2A

## Primary Hypertrophic Cardiomyopathy
Genes: MYBPC3

## Lupus Flare
Genes: B2M

## Organic Brain Syndrome, Nonpsychotic
Genes: INS

## Subcutaneous Phaeohyphomycosis
Genes: CARD9

## Patterned Dystrophy Of Retinal Pigment Epithelium
Genes: CTNNA1, MAPKAPK3, PRPH2

## Food Allergy In Infants
Genes: SPINK5

## T-Cell Lymphoblastic Leukemia/Lymphoma
Genes: EPHA7, FIP1L1, NOTCH1, PDGFRA, TAL1, TCL1A

## Erythrokeratodermia With Ataxia
Genes: ELOVL4

## T Lymphocyte Disorder
Genes: IL6

## Bacterial Cholangitis
Genes: HAMP

## Severe Nonproliferative Diabetic Retinopathy
Genes: ATP1A3, DPEP1, NELFE, PDGFRB

## Mesoaxial Foot Polydactyly
The presence of a supernumerary toe (not a hallux) involving the third or fourth metatarsal with associated osseous syndactyly. (Human Phenotype Ontology, HP_0010112)
Genes: GLI3, TFAP2B

## Weill-Marchesani Syndrome
An autosomal genetic disease characterized by short stature, bachycephaly and other facial abnormalities, brachydactyly, joint stiffness and distinctive ocular abnormalities. (Human Disease Ontology, DOID_0050475)
Genes: ADAMTS10, ADAMTS17, CERS3, FBN1, LTBP2, MFAP1

## Leydig Cell Agenesis
Genes: EGR4, FSHR, GTF2A1L, LGR6, LHCGR, STON1-GTF2A1L

## Occlusive Thrombus
Genes: GLB1, VWF

## Deciduoma
Genes: FFAR4, STOML2, SYTL2, USP7


Collection: DisGeNET Gene-Disease Associations
